GO term: collagen binding involved in cell-matrix adhesion
Species: Canis lupus familiaris
Database: Gene Ontology annotations
Description: Any collagen binding that occurs as part of cell-matrix adhesion.
Identifier: GO:0098639
Parent terms: is a collagen binding; is a cell-matrix adhesion mediator activity
Aspect: molecular function
Evidence codes: IBA biological aspect of ancestor; IEA electronic annotation

Genes annotated directly (4):
- ITGB1 (integrin subunit beta 1): enables, IBA; IEA
- ITGA10 (integrin subunit alpha 10): enables, IEA
- ITGA2 (integrin subunit alpha 2): enables, IEA
- ITGA11 (integrin subunit alpha 11): enables, IEA
